Organism: Homo sapiens
Source: Enrichr library Elsevier Pathway Collection
Set type: genes taking part in a curated pathway
Resource: http://www.transgene.ru/disease-pathways/

Genes (62):
TGFBR1 TGFB1 FZR1 MAP2K2 CEBPB MTOR GRB2 SMURF2 SMAD6 CDK1 FOS LTBP1 RPS6KB1 SMAD4 SOS1 ATF2 PAK1 CREBBP TGFB2 FOXH1 RHOA GADD45B SERPINE1 CDC42 JUN
CDKN2B PDPK1 MAP3K7 ELK1 MAP2K1 TRAF6 SMAD7 SHC1 MAPK1 DAXX TAB1 XIAP SKIL LEFTY1 MAP3K5 TSC2 MAP3K1 TGFBR2 AKT1 MAPK14 SMAD2 MAPK3 RPS6 ZFYVE9 MAP2K4
ROCK1 RAC1 CDKN1A TGFB3 PARD6A RHEB SP1 MAP2K6 BRAF MAP2K3 YY1 SMAD3

Set: TGF-beta Signaling
